# Ketosis

Organism: Homo sapiens
Source: Rat Genome Database disease ontology annotations
Evidence codes: IAGP association of genotype and phenotype; ISO sequence orthology

A condition characterized by an abnormally elevated concentration of KETONE BODIES in the blood (acetonemia) or urine (acetonuria). It is a sign of DIABETES COMPLICATION, starvation, alcoholism or a mitochondrial metabolic disturbance (e.g., MAPLE SYRUP URINE DISEASE).

Genes annotated directly (11):
- ACAT1 (acetyl-CoA acetyltransferase 1): IAGP from ClinVar PMID:11161836; IAGP from ClinVar PMID:11161837; IAGP from ClinVar PMID:15128923; 5 more
- ATP1A3 (ATPase Na+/K+ transporting subunit alpha 3): IAGP from ClinVar PMID:20301294
- CA5A (carbonic anhydrase 5A): IAGP from ClinVar PMID:25741868
- INS-IGF2 (INS-IGF2 readthrough): ISO from CTD PMID:29420703
- IVD (isovaleryl-CoA dehydrogenase): IAGP from ClinVar PMID:25741868
- NDUFB3 (NADH:ubiquinone oxidoreductase subunit B3): IAGP from ClinVar
- OPLAH (5-oxoprolinase, ATP-hydrolysing): IAGP from ClinVar PMID:25741868
- OXCT1 (3-oxoacid CoA-transferase 1): IAGP from ClinVar PMID:25741868
- PAH (phenylalanine hydroxylase): IAGP from ClinVar PMID:11461190
- PTS (6-pyruvoyltetrahydropterin synthase): IAGP from ClinVar PMID:11388593; IAGP from ClinVar PMID:25741868
- SLC16A1 (solute carrier family 16 member 1): IAGP from ClinVar

Further genes annotated to more specific terms (9):
PDX1 HNF4A PAX4 KCNJ11 MEFV INSR AQP2 INS SERPINA7

Identifier: DOID:9006253
Synonyms: Acetonemia; Acetonuria; Ketoacidemia; Ketoacidosis; Ketoaciduria; Ketonemia
Parent terms: is a Acidoses
Child terms with annotated genes: diabetic ketoacidosis (9); Monocarboxylate Transporter 1 Deficiency (1)
